Organism: Homo sapiens
Source: miEAA, miRPathDB GO Biological process mature

microRNAs (14):
- hsa-miR-125b-5p
- hsa-miR-148a-3p
- hsa-miR-148b-3p
- hsa-miR-152-3p
- hsa-miR-155-5p
- hsa-miR-222-3p
- hsa-miR-29a-3p
- hsa-miR-30a-5p
- hsa-miR-32-5p
- hsa-miR-33b-5p
- hsa-miR-582-5p
- hsa-miR-889-3p
- hsa-miR-92a-3p
- hsa-miR-96-5p

microRNA set: nuclear-transcribed mRNA catabolic process deadenylation-dependent decay
